Olig1 (oligodendrocyte transcription factor 1)
Mus musculus, TFLink, small-scale evidence

Targets (1):
- Smad3 (SMAD family member 3): inferred by curator [TRRUST]; PMID 23720758, 29087512
